GO term: negative regulation of macroautophagy
Species: Nakaseomyces glabratus CBS 138
Database: Gene Ontology annotations
Description: Any process that stops, prevents, or reduces the frequency, rate or extent of macroautophagy.
Identifier: GO:0016242
Synonyms: down regulation of macroautophagy; down-regulation of macroautophagy; downregulation of macroautophagy; negative regulation of starvation-induced autophagy
Parent terms: is a negative regulation of autophagy; is a regulation of macroautophagy
Regulates: negatively regulates macroautophagy
Aspect: biological process
Evidence codes: IEA electronic annotation

Genes annotated directly (1):
- CAGL0F00495g: acts upstream of or within, IEA
